Inguinal pain
Homo sapiens, DisGeNET, all sources

UMLS: C0239783
Class: Sign or Symptom

Score 0.1 to 0.3 (2):
- COL2A1 (collagen type II alpha 1 chain)
- TRPV4 (transient receptor potential cation channel subfamily V member 4)

Score below 0.1, mostly text-mined (6):
- KLK3 (kallikrein related peptidase 3)
- COX8A (cytochrome c oxidase subunit 8A)
- PLAG1 (PLAG1 zinc finger)
- PROS1 (protein S)
- NPEPPS (aminopeptidase puromycin sensitive)
- PSAT1 (phosphoserine aminotransferase 1)
